# ribonucleoprotein complex binding

Organism: Xenopus tropicalis
Source: Gene Ontology annotations
Aspect: molecular function
Evidence codes: IBA biological aspect of ancestor; IEA electronic annotation

Binding to a complex of RNA and protein.

Genes annotated directly (4):
- wdr12 (WD repeat domain 12): enables, IEA
- znf593 (zinc finger protein 593): enables, IEA
- pes1 (pescadillo ribosomal biogenesis factor 1): enables, IEA
- bop1 (BOP1 ribosomal biogenesis factor): enables, IEA; IBA

Genes annotated directly: enables, IBA (4):
pqbp1, secisbp2l, secisbp2, rplp1

Further genes annotated to more specific terms (54):
- abce1 (ATP binding cassette subfamily E member 1)
- afg2b (AFG2 AAA ATPase homolog B)
- cirbp (cold inducible RNA binding protein)
- cpeb1 (cytoplasmic polyadenylation element binding protein 1)
- cpeb2 (cytoplasmic polyadenylation element binding protein 2)
- cpeb4 (cytoplasmic polyadenylation element binding protein 4)
- csde1 (cold shock domain containing E1)
- dap (death-associated protein)
- derl1 (derlin 1)
- derl2 (derlin 2)
- dnajc2 (DnaJ heat shock protein family (Hsp40) member C2)
- eef2 (eukaryotic translation elongation factor 2, gene 1)
- eef2.2 (eukaryotic translation elongation factor 2, gene 2)
- efl1 (elongation factor like GTPase 1)
- eif1 (eukaryotic translation initiation factor 1)
- eif1b (eukaryotic translation initiation factor 1B)
- eif2a (eukaryotic translation initiation factor 2A)
- eif2s1 (eukaryotic translation initiation factor 2 subunit alpha)
- eif3k (eukaryotic translation initiation factor 3 subunit K)
- eif5a2 (eukaryotic translation initiation factor 5A)
- eif6 (eukaryotic translation initiation factor 6)
- eral1 (Era-like 12S mitochondrial rRNA chaperone 1)
- gtpbp6 (GTP binding protein 6 (putative))
- guf1 (GTP binding elongation factor GUF1)
- letm1 (leucine zipper-EF-hand containing transmembrane protein 1)
- letm2 (leucine zipper and EF-hand containing transmembrane protein 2)
- letmd1 (LETM1 domain containing 1)
- LOC100491668 (eukaryotic translation initiation factor 2 subunit 1)
- ltn1 (listerin E3 ubiquitin protein ligase 1)
- maip1 (matrix AAA peptidase interacting protein 1)
- malsu1 (mitochondrial assembly of ribosomal large subunit 1)
- mrrf (mitochondrial ribosome recycling factor)
- nemf (nuclear export mediator factor)
- nmd3 (NMD3 ribosome export adaptor)
- nomo3 (NODAL modulator 3)
- nopchap1 (NOP protein chaperone 1)
- nvl (nuclear VCP like)
- ola1 (Obg-like ATPase 1)
- ptcd3 (pentatricopeptide repeat domain 3)
- pym1 (PYM homolog 1, exon junction complex associated factor)
- rack1 (receptor for activated C kinase 1)
- rbm23 (RNA binding motif protein 23)
- rbm39 (RNA binding motif protein 39)
- sbds (SBDS ribosome assembly guanine nucleotide exchange factor)
- sec61a1 (Sec61 translocon alpha 1 subunit)
- shfl (shiftless antiviral inhibitor of ribosomal frameshifting)
- snrpb (small nuclear ribonucleoprotein polypeptides B and B1)
- srp68 (signal recognition particle 68kDa)
- srp72 (signal recognition particle 72kDa)
- srpra (SRP receptor subunit alpha)
- tma16 (translation machinery associated 16 homolog)
- tmem147 (transmembrane protein 147)
- znf574 (zinc finger protein 574)
- znf598 (zinc finger protein 598)

Identifier: GO:0043021
Synonyms: protein-RNA complex binding; ribonucleoprotein binding; RNP binding
Parent terms: is a protein-containing complex binding
Child terms with annotated genes: signal recognition particle binding (4); snoRNP binding (1); ribosome binding (42); snRNP binding (3); RISC complex binding (1); preribosome binding (4)
